Organism: Homo sapiens
Source: Harmonizome dataset DepMap CRISPR Gene Dependency
Set type: cell line
Association: gene-cell line associations by sensitivity of cell line to gene knockdown
Measurement: relative cell proliferation

Genes (886):
MYO1B, CNTN5, MIOX, TSN, PTPRD, YWHAB, LRCH1, ATXN7L1, DRAM1, AGBL5, RASA4B, TMEM170A, POLDIP3, FBXL12, CHLSN, YWHAH, CRELD2, BIK, MAML2, MMP10, DLX6, DUSP10, ZNF746, AMACR, APOB,
SERINC3, ASXL1, SOX6, ZC3H7A, PAX3, PDCD2L, SSNA1, ZNF789, TTLL12, UBQLN1, SERHL2, H1-3, MITF, PHF14, FOXRED2, USP38, CALHM4, NBEAL1, LRCH4, PVRIG, FABP7, ODC1, AHR, COA8, AMOTL1,
ETV5, CCM2L, SURF1, GCC1, FGF22, VAPB, FAF1, CAMSAP2, APPBP2, PON2, TM9SF4, CPNE1, MAP2K2, GGT7, RGS19, EPS8, NIPSNAP1, CEP78, SLC12A4, MRFAP1, ALDH1A1, SYNE3, FNDC11, UBL7, RGS10,
MYO10, AP3D1, NRIP3, P2RX3, AKIP1, FBXL13, ZGPAT, TXNL1, IPO4, E2F4, C22orf23, PEA15, NUDT22, OMA1, OAZ1, EXO1, MYO1C, GLI4, RPS6KA5, GALE, PPTC7, SELENOS, ABCF3, PPP6R2, CALD1,
SLC17A9, CCN5, ZNF787, FAM217A, TUBB6, NRM, UBQLN2, CEBPB, TFAP2A, TSPO, OR8J1, LRRC17, CYP3A4, EHHADH, C12orf60, DHX34, GNA13, FHIP2B, TMEM201, DUSP4, SPSB3, SLC2A13, SLC25A24, SRI, OR9Q2,
SVIP, PMM1, HELZ, MFSD1, OR6B1, PIDD1, BICD2, RALY, EME1, STMND1, OR10V1, SLC26A6, PADI1, SGK1, FAM209B, PLAC8L1, TPH2, EHMT1, STXBP1, CCDC125, HTR3D, MSANTD2, VPS8, ZFAND2B, RNF14,
AIP, CLDN1, RNF215, OR6F1, SLC37A3, DAZAP2, ANKRD42, CDK5, ZNF696, PRMT3, NOX4, HPX, HBP1, MAP1LC3A, SPG21, SNAI2, PIK3CB, MAN1A2, FOLH1, GSDME, TSNAX, MTMR6, OR9G1, TMEM70, WIZ,
ALMS1, TMEM80, CFAP90, IPO5, UGCG, CCDC89, RAPGEF2, SIKE1, NANS, POFUT1, PODNL1, ABLIM3, SCNN1B, CSKMT, CARNS1, BZW1, ETNPPL, BLZF1, C8orf82, ARNT, KIAA0586, DOCK7, KIFC1, FKBP2, NSD1,
TUBB3, PLEKHB2, SYT7, IRF4, RREB1, TLNRD1, PANX1, UCHL3, PPP2CB, RAB19, OR2F2, UQCC4, CTDSP2, CCNT1, C2orf69, MYO1D, SERPING1, IRF2BP1, SBK2, SLC27A6, TRPC4AP, BSCL2, TFAP2C, KCNK3, COMMD10,
BRAF, TTYH2, PUS1, YIF1A, CCNI, MTSS1, IL20, ZNF212, JPT2, YPEL4, TUFT1, PLXNA3, SLC35E3, APEH, PIKFYVE, TMEM214, CXXC4, CLNK, SPAM1, MBLAC1, ADCK5, FXR1, SLC35F5, AP3B1, COMMD2,
CELA3A, FOXD3, SIX4, OR1E1, RPS6KA3, P3H1, RNF185, FOXJ2, OFD1, XTBD1, EDEM2, MAP4K2, FAM8A1, DYNC2I1, FOXH1, RAB21, KLKB1, NAA40, RNASET2, PGBD1, ZNF394, SPATA22, OR6C76, LMNTD2, TRAPPC14,
PRSS1, CEP126, WASHC5, RAI1, TRIOBP, PCMT1, ALKBH4, SLC38A9, UGT2B28, ZKSCAN4, CHRM4, AGO2, AGXT2, GJC3, TAAR8, KHSRP, INPPL1, CALML6, ICMT, KLHL36, CRACR2B, ENDOD1, OR2T10, RELL2, CPEB3,
ADNP, GIGYF1, COL25A1, HNRNPUL2, MAFF, NFE2L1, ZNF343, GPC2, TMEM179B, GARIN5A, KPNA7, ANKRD17, MFHAS1, TOP2B, ZFAND5, AGBL3, SELENOH, SLC28A3, RIC8A, PTPRZ1, PSPC1, MAIP1, NUDCD2, SOX10, SLC22A1,
MOGAT3, CDH2, TGFBRAP1, ASNSD1, UNC5CL, FZD1, ZDHHC17, SETX, TIGD5, NKD2, PVALB, CFAP410, IFT27, NRBP2, RETREG3, C6orf136, SLC17A4, FBXL6, TMEM237, PDHB, BET1L, MAPK1, RTN4RL2, CELA1, COX7A2L,
SMPD4, ARF5, CNTF, BHLHE41, FAM76B, CPT1A, PDZD8, FTO, NOAZFP, SNX7, NR1H3, RAB9B, TBXA2R, PRRC2B, SNX32, ELOA, OR9A2, AGFG2, GDF11, NIF3L1, BARX1, SPACDR, SEPTIN9, TBC1D5, LILRA2,
CFAP95, LYPD1, GATD1, PHF21A, IDI2, OR2T27, SNX29, CLCC1, HOXC11, DIPK1A, VWA7, NHSL1, TM9SF1, PLEKHG3, ESPNL, ZNF277, KRT33B, HES5, STAG3, MB21D2, TRPC4, PDCD1, BBS1, SCAND1, GSTP1,
SELENOO, CLDN16, CTNND1, MKRN1, KDELR3, GAS1, SCGB1D4, EGLN1, SLC25A17, TESMIN, ABCB10, CBY1, NPAS2, LRRC15, BCDIN3D, CLK4, SLC25A22, MSN, RAG1, EXD3, SMYD3, NIN, PPIC, MAPRE2, HLA-DRA,
P2RY14, PAFAH1B2, ERF, CLIC4, MUS81, TNK2, INTU, PACSIN3, AKAP14, LYPD2, TRMT61B, ZSCAN2, PRR12, BORCS5, PCDH7, PCNT, ZNF276, TMEM134, TAF3, TBC1D1, CRP, RAPGEF6, SLCO4C1, CDH18, ZNF565,
PGBD2, PCDHB5, CRYL1, CORO1B, ZNF555, STK3, OR56A3, OR6C75, ZNF512B, KRTAP3-2, ANKRD52, TRABD2B, ZNF654, OR8I2, GPC6, DEDD2, SIRT7, ZC3HAV1, KRTAP4-6, SETD1B, OR2AE1, ZNF606, SMAGP, DOC2A, GSDMD,
DESI1, OTUD3, FGF14, ACTR5, TMEM44, CPED1, COQ7, KIF16B, SENP2, EIF4EBP3, GNPNAT1, PWWP3A, MITD1, OR14I1, LMBR1L, SLC35A1, SLC25A10, TSNARE1, UCP3, APOL5, KIR3DL3, PABPC1L, SIX1, HAS3, GALP,
RCOR1, TMEM182, C11orf68, PSME3, RIN1, OR6C3, WDR90, NDUFA5, FAM135B, TEX36, DNAJC13, TEAD4, CEP350, SPATA33, COX18, PPM1G, CEP43, SHOX2, TASOR, GFPT2, MTO1, RHPN1, ANKRA2, WIF1, OVGP1,
AKIRIN1, CNTNAP4, COL14A1, SCAF1, POLG2, DPP9, OR6C6, ADGRV1, MAP3K11, KRT32, KRTAP21-2, FAT1, SPIC, RBL2, TEC, CACYBP, VTN, GSDMC, PPM1D, TCF7L1, PET117, OR2J2, KIF2C, PTPRU, CCSER2,
NSMF, TRABD2A, SKAP1, HBZ, ZFYVE26, USP6NL, GABRP, ARHGEF5, NONO, CSMD3, OR4D9, ZMYM4, WFIKKN1, SLC17A2, LRP1B, HRH3, KRT6C, DHX57, KLHL3, TRIM28, EXOC6B, C1orf54, PHC1, ZFP36L2, L3HYPDH,
RAB13, ZNF442, ATG2A, TRIM65, PRRX1, ANO6, ARF6, PPP2R2A, HSD17B2, MTERF4, ZNF350, CSRNP2, CCDC28B, TBC1D22A, TACR1, CHKB, FSIP2, COP1, PPCDC, BHLHA9, LMF2, ZSCAN20, FLOT2, OR2T2, C9orf40,
CCM2, ATF1, TM7SF3, SSX5, TRIM61, GARIN1A, MAVS, DCUN1D5, CYP2J2, GRSF1, PAGR1, PTPRS, SLC22A8, ZNF511, JMJD8, CELA2B, BOD1, RBBP9, MTRFR, ANKMY2, OR52A5, GCM2, BAD, ZDHHC24, ZNF263,
SOX9, NPTXR, TMEM167B, FAAP20, MAP3K6, PEX11B, NPFF, DLGAP5, SFRP5, SYNE1, PON1, NCOA6, NAIF1, LTC4S, ATP1B3, CDH15, INKA1, NAGK, RCOR2, UCKL1, TSLIG3A, FAM209A, SLC38A2, RIPPLY2, FASN,
ACSBG2, BRD1, PDHA1, HOXC5, HERC2, BAG5, CCND3, PRR11, PHF8, QRICH1, COA1, POLE3, MBTD1, PLPPR3, CLUH, TCEANC, CDH12, PPP6R3, CNBP, KIF27, GLIPR1L1, CSHL1, TYMP, DGKA, TSPAN16,
PSMB9, VDR, PYM1, CAPN7, KNG1, KRT9, TIE1, PDS5A, LGI2, TLDC2, RAPH1, ARHGEF11, MAGEA6, NDUFC1, TBC1D25, OR8J3, KRTAP16-1, CCDC88C, GUF1, B3GNT6, ABHD15, DET1, ZBTB39, UBALD1, HABP4,
PPP1R16A, ZFP41, USP42, NDUFB11, NPEPPS, SNX21, SIPA1, NR4A1, HOXC4, CYP27B1, BTG1, WNT16, C4orf46, COX10, AUNIP, H4C6, E2F1, RETSAT, ZNF772, CCDC22, SIGLEC11, NAV1, MRGPRX1, KRTAP4-4, ANKRD33B,
IBA57, SLC25A33, SCYL2, CDC42EP3, MYO1H, GZF1, AGAP2, RAB43, LIMA1, CATSPER1, ZG16B, CHTOP, CCL25, C1QTNF9, NFIB, NGLY1, BAX, ARMC10, ELAC1, MAP7, SLC35A4, UCHL5, ANKHD1, AZIN1, RNF148,
SYCE1L, NUP42, PTCHD4, GPR148, KCNA3, KLHL11, SAMHD1, NMNAT1, CCS, EPM2AIP1, HDGFL3, MARF1, MICALL1, NDUFV2, HEBP2, CBX8, C6, PAXIP1, GRID1, ID3, FIGLA, SLC2A3, TARBP2, MIPEP, CDK5R1,
DCN, STAG2, REEP1, SPSB2, TRIM77, SETD9, OLFML3, DCLRE1A, TPBGL, DCAF17, MAPK15, DDN, CEL, LCMT1, TSFM, KRT10, PTGS2, RCCD1, OGFR, NFATC2IP, PCDHGB4, MARCHF8, WASHC3, ACE, MYOZ1,
PAQR6, ATP5PO, ZNF708, LSM14B, ZNF416, GBP1, WASHC4, NDUFA10, C3orf70, FAM241B, PLCB3, NIPBL, ZNF436, SKIDA1, UQCR10, TBC1D10B, TYRP1, TMCO6, ZNRF4, TMEM222, POGZ, PRDM7, XRCC4, ARHGEF16, LGALS2,
ZIM2, DUSP19, PPP6C, GTF2A1L, IGSF9, RCN3, ARHGEF33, TIMM17A, EEF1D, ZMIZ1, IRAK2, RSRP1, TCN2, COMMD6, TSPAN1, BMP15, TCFL5, GCC2, CLSTN3, GCNT2, MSH2, EHD1, CRTAP, TSPAN13, IFNA7,
B4GALNT4, ZNF786, TTLL1, UBE2A, AKR7A3, CXCR1, PHRF1, GIPC3, UBE4B, FAHD2A, OR1A2, TMEM212, EPC2, CD99L2, ARHGAP4, MMP3, DLG5, IL11, FAM117B, EPHX4, RNF41, WBP2NL, RGS2, LHFPL6, TMEM14B,
CPNE3, HOGA1, PPM1H, IFIT5, LRATD2, DIAPH3, SGCA, DUSP8, MRPL46, KLF16, TXNDC5

Gene set: RVH421
Melanoma cell line (Cancer Dependency Map)
Link: https://depmap.org/portal/cell_line/ACH-000614
